Organism: Mus musculus
Source: Alliance of Genome Resources curated wild-type expression
Aspect: anatomical structure

Genes expressed here (19):
- Chrna1 (cholinergic receptor nicotinic alpha 1 subunit): (TS28, knock-in reporter) PMID:27098031
- Gata3un (Gata3 upstream neighbor): (TS27, RNA in situ) PMID:28819115
- Lrig2 (leucine-rich repeats and immunoglobulin-like domains 2): (TS28, knock-in reporter) PMID:24086156
- Malat1 (metastasis associated lung adenocarcinoma transcript 1 (non-coding RNA)): (TS27, RNA in situ) PMID:28819115
- Mir140 (microRNA 140): (TS27, RNA in situ) PMID:20467336; (TS27, RNA in situ) PMID:28941704
- Mir15a (microRNA 15a): (TS27, RNA in situ) PMID:28941704
- Mir182 (microRNA 182): (TS27, RNA in situ) PMID:28941704
- Mir183 (microRNA 183): (TS27, RNA in situ) PMID:21360794; (TS27, RNA in situ) PMID:28941704; 1 more
- Mir96 (microRNA 96): (TS27, RNA in situ) PMID:28941704
- Mirc35hg (microRNA cluster 35, host gene): (TS27, RNA in situ) PMID:28819115
- Msrb3 (methionine sulfoxide reductase B3): (TS27, immunohistochemistry) PMID:24191262; (TS28, immunohistochemistry) PMID:24191262
- Myo7a (myosin VIIA): (TS27, immunohistochemistry) PMID:23684581
- Nr3c1 (nuclear receptor subfamily 3, group C, member 1): (TS27, immunohistochemistry) PMID:8908249
- Rab3a (RAB3A, member RAS oncogene family): (TS27, immunohistochemistry) PMID:9088571; (TS28, immunohistochemistry) PMID:9088571
- Sall3 (spalt like transcription factor 3): (TS28, RNA in situ) PMID:8798152
- Sox10 (SRY (sex determining region Y)-box 10): (TS27, knock-in reporter) PMID:23684581; (TS27, immunohistochemistry) PMID:23684581; 1 more
- Sptbn5 (spectrin beta, non-erythrocytic 5): (TS28, RT-PCR) PMID:18796539
- Syp (synaptophysin): (TS28, immunohistochemistry) PMID:9088571; (TS27, immunohistochemistry) PMID:9088571
- Tecta (tectorin alpha): (TS27, RNA in situ) PMID:10023815

Structure: vestibular epithelium
Identifier: EMAPA:35921
Parent terms: is a inner ear epithelium; part of inner ear labyrinth
